Organism: Drosophila melanogaster
Source: FlyBase gene groups

Members (2):
- CG14562 (uncharacterized protein)
- p (pink)

Gene group: Biogenesis of lysosome-related organelles complex-2 (BLOC2)
Identifier: FBgg0000110
Parent terms: subgroup of Biogenesis of lysosome-related organelles complexes (BLOC)
